# LINC02805

Organism: Homo sapiens
Source: Enrichr library lncHUB lncRNA Co-Expression
Set type: genes whose expression correlates most with the named gene across public RNA-seq samples
Resource: https://amp.pharm.mssm.edu/lnchub/

Genes (100):
- SPSB2 (splA/ryanodine receptor domain and SOCS box containing 2)
- FRAT2 (FRAT regulator of Wnt signaling pathway 2)
- ZNF716 (zinc finger protein 716)
- ZFP42 (ZFP42 zinc finger protein)
- SLC25A16 (solute carrier family 25 member 16)
- ZNF705D (zinc finger protein 705D)
- NANOG (Nanog homeobox)
- DCAF4L2 (DDB1 and CUL4 associated factor 4 like 2)
- OR7E24 (olfactory receptor family 7 subfamily E member 24)
- DDX43 (DEAD-box helicase 43)
- RPL10L (ribosomal protein L10 like)
- ZBTB39 (zinc finger and BTB domain containing 39)
- HIC2 (HIC ZBTB transcriptional repressor 2)
- TENT5B (terminal nucleotidyltransferase 5B)
- NSMAF (neutral sphingomyelinase activation associated factor)
- TRIML2 (tripartite motif family like 2)
- ABCD4 (ATP binding cassette subfamily D member 4)
- TUBB8 (tubulin beta 8 class VIII)
- MSH2 (mutS homolog 2)
- ZNF560 (zinc finger protein 560)
- WDHD1 (WD repeat and HMG-box DNA binding protein 1)
- RBMXL3 (RBMX like 3)
- ZNF490 (zinc finger protein 490)
- MAGEB2 (MAGE family member B2)
- GABRA3 (gamma-aminobutyric acid type A receptor subunit alpha3)
- ZNF705B (zinc finger protein 705B)
- SALL4 (spalt like transcription factor 4)
- DND1 (DND microRNA-mediated repression inhibitor 1)
- HERC5 (HECT and RLD domain containing E3 ubiquitin protein ligase 5)
- TBPL2 (TATA-box binding protein like 2)
- RNF17 (ring finger protein 17)
- KLRG2 (killer cell lectin like receptor G2)
- UTF1 (undifferentiated embryonic cell transcription factor 1)
- PHTF2 (putative homeodomain transcription factor 2)
- POU5F1 (POU class 5 homeobox 1)
- NANOS3 (nanos C2HC-type zinc finger 3)
- ZNF728 (zinc finger protein 728)
- RAB15 (RAB15, member RAS oncogene family)
- CECR2 (CECR2 histone acetyl-lysine reader)
- ZNF578 (zinc finger protein 578)
- MYBL2 (MYB proto-oncogene like 2)
- HDGFL1 (HDGF like 1)
- BEND3 (BEN domain containing 3)
- TMEM202 (transmembrane protein 202)
- NR6A1 (nuclear receptor subfamily 6 group A member 1)
- IGF2BP1 (insulin like growth factor 2 mRNA binding protein 1)
- GKAP1 (G kinase anchoring protein 1)
- SLC66A3 (solute carrier family 66 member 3)
- TET1 (tet methylcytosine dioxygenase 1)
- GIP (gastric inhibitory polypeptide)
- ERCC6L (ERCC excision repair 6 like DNA helicase)
- WDR62 (WD repeat domain 62)
- VRTN (vertebrae development associated)
- ZNF729 (zinc finger protein 729)
- ERVW-1 (endogenous retrovirus group W member 1, envelope)
- VENTX (VENT homeobox)
- ZNF676 (zinc finger protein 676)
- NLRP9 (NLR family pyrin domain containing 9)
- FAM124B (family with sequence similarity 124 member B)
- REDIC1 (regulator of DNA class I crossover intermediates 1)
- PHC1 (polyhomeotic homolog 1)
- L1TD1 (LINE1 type transposase domain containing 1)
- RBMXL2 (RBMX like 2)
- MAGEB3 (MAGE family member B3)
- KHDC3L (KH domain containing 3 like, subcortical maternal complex member)
- C13orf42 (chromosome 13 open reading frame 42)
- MAGEB1 (MAGE family member B1)
- PRR23A (proline rich 23A)
- OOEP (oocyte expressed protein)
- CLEC4D (C-type lectin domain family 4 member D)
- HYAL4 (hyaluronidase 4)
- USP6 (ubiquitin specific peptidase 6)
- ZNF723 (zinc finger protein 723)
- DDX4 (DEAD-box helicase 4)
- C19orf85 (chromosome 19 open reading frame 85)
- TUBB8B (tubulin beta 8B)
- SPATA22 (spermatogenesis associated 22)
- TRIM71 (tripartite motif containing 71)
- POU5F1B (POU class 5 homeobox 1B)
- AEN (apoptosis enhancing nuclease)
- IQCF1 (IQ motif containing F1)
- CPEB1 (cytoplasmic polyadenylation element binding protein 1)
- NANOGP8 (Nanog homeobox retrogene P8)
- SOWAHD (sosondowah ankyrin repeat domain family member D)
- KLHL18 (kelch like family member 18)
- DPPA5 (developmental pluripotency associated 5)
- AKAP3 (A-kinase anchoring protein 3)
- WDR55 (WD repeat domain 55)
- ZNF99 (zinc finger protein 99)
- ZAN (zonadhesin)
- LUZP4 (leucine zipper protein 4)
- ZNF492 (zinc finger protein 492)
- ZNF534 (zinc finger protein 534)
- MKRN1 (makorin ring finger protein 1)
- FAM222B (family with sequence similarity 222 member B)
- TCL1B (TCL1 family AKT coactivator B)
- HELLS (helicase, lymphoid specific)
- PIM2 (Pim-2 proto-oncogene, serine/threonine kinase)
- SOCS4 (suppressor of cytokine signaling 4)
- ZNF98 (zinc finger protein 98)
